Gene set: bleeding
Species: Homo sapiens
Database: Harmonizome dataset GeneRIF Biological Term Annotations
Set type: biological term
Association: gene-biological term associations from literature-supported statements describing functions of genes
Measurement: association by literature curation

Genes (83):
KISS1, HP, SERPINA1, F5, HMOX1, DPP4, AVP, NFKB1, SCFV, P2RY12, VEGFD, ITGB3, PTGS2, PLAT, HSD11B1, F10, ALB, SELE, SRF, PTPN11, SERPINE1, GATA1, GJB2, ABCB1, F8,
TGFB1, CPB2, CYP2C9, ENG, FGA, PTGS1, F13A1, GP1BA, ITGA2B, TNFRSF11B, VKORC1, SDC1, ENTPD1, PROZ, MMP26, FST, GP1BB, PTEN, ANGPT1, PON1, RASGRP2, IL1B, CYP3A4, IL1A, STXBP5,
ADM, CRP, THBD, SELP, VEGFA, TNF, GNAS, LEFTY2, IL6, F2R, SST, MMP2, AMBP, RASGRP1, S100B, ADAMTS13, CYP2C19, FGB, TIMP2, MMP9, TFPI, F2, VWF, AFP, CYP1A2,
F7, ANKRD26, GDF15, LEP, FCGR2A, MUC7, HBA1, MMP8
